# TR.aa

Organism: Caenorhabditis elegans
Source: WormBase anatomy annotations

cell, which is the anterior descendent of TR.a.

Genes expressed here (2):
- psa-3 (Transcriptional coregulator psa-3): WBPaper00027741
- lin-17 (Frizzled-4): WBPaper00027345

Identifier: WBbt:0007002
Parent terms: is a post-embryonic cell
